Organism: Schizosaccharomyces pombe
Source: PomBase single-locus phenotype annotations

Genes whose perturbation gives this phenotype (1):
- tom70 (TOM complex subunit Tom70): tom70delta (deletion, Western blot assay) PMID:30228203

Phenotype: decreased tRNA splicing
A cellular process phenotype in which tRNA splicing is decreased. All RNA splicing may be decreased, or one splicing of or more specific tRNA molecules may be selectively affected.
Identifier: FYPO:0008394
Parent terms: is a RNA metabolism phenotype; is a abnormal tRNA processing
